Transcription factor: HOXD9 (homeobox D9)
Species: Homo sapiens
Database: ChEA3, Enrichr query co-occurrence library
Content: the 300 genes that most often appear with the factor in gene lists submitted for enrichment analysis

Co-occurring genes (296):
HOXD8, HOXD10, HOXD11, HOXA10, HOXD3, HOXD4, HOXC10, HOXC6, HOXA9, HOXC8, HOXD13, HOXC9, MSX1, HOXA7, HOXC4, FOXC2, FOXC1, OSER1, TINAGL1, DLEC1, HOXA5, IRX3, TBX2, HOXB6, GATA2,
PITX2, TFAP2A, TWIST1, HOXB7, SOX17, NR2F2, NR2F1, HOXB9, EGR1, TBX15, HOXB3, IGFBP5, AURKB, GATA3, MRTFA, PDGFRA, CXCL10, BHLHE40, HOXB5, LEF1, SLC6A2, MSX2, HOXB8, SOX9, DDR2,
FOS, IGFBP3, EN1, MAFB, FOXQ1, PITX1, PTP4A3, MEIS1, HOXA3, EN2, CYP1B1, HOXA11, HAND2, HOXB2, OSR2, PRRX1, HOXD1, MEIS2, MECOM, CACNA1A, HOXA2, EMX2, GBX2, GATA6, PAX6,
LOXL2, EBF1, HOXC13, SIX1, COL4A2, SFRP1, ALX4, CXCL12, COL1A1, WNT5A, HOXC5, PXDN, FOXG1, ALDH1A2, TBX3, CCN2, PAX3, SHOX2, EBF3, ATF3, HOOK2, SOX11, IGF2, NCOA3, PDZRN3,
GATA4, FOXF2, PPARG, ZIC1, SERPINB8, HIC1, FOXA1, DLX1, EBF2, WT1, SFRP2, LMX1B, DLX2, KLF4, HOXA13, NRN1, LHX2, HOXA4, BMP4, FOXF1, TBX1, CYP26B1, ANK1, BMP2, POU3F3,
SIM2, FLI1, C1QTNF1, TWIST2, CDH11, MMP2, PAX9, TNC, CXCL14, FZD9, HOXB4, HOXD12, FOXD3, IRX2, CDKN1A, COL4A1, TBX18, GSC, EOMES, IRX1, KAZALD1, PCDHB16, HOXB13, COL3A1, DLX5,
LPL, ONECUT2, LGALSL, THBS1, FZD10, CCND2, HTRA1, PKNOX2, LHX1, LPAR1, KIF26B, ADAM12, FBN1, NR4A2, ID3, EVX1, FST, SMOC2, FGFR1, IRX5, MEOX2, TGFBI, GREM1, FOXA2, SIX2,
COL5A1, NR5A1, FOXD2, GLI2, TBX4, EDN1, GFI1, DLX3, FZD2, HOXA1, FRZB, CDX2, EGR3, COL1A2, EGR2, HLX, TBX5, SALL1, COL2A1, RUNX1, TFAP2C, PLPPR3, ID1, COL12A1, EFNA2,
FN1, LHFPL3, ID4, PAX2, SOX2, CCN1, DLK1, TFAP2B, HOOK1, TCF21, ZIC2, FOXD1, PROX1, FLT1, SNAI2, COL18A1, GDNF, MNX1, NFIX, SNAI1, FBLN2, ALX1, IGFBP6, JUN, CEBPA,
RGMA, EYA4, COL6A3, NPPC, CDKN2A, TIMP3, IGFBP2, COL5A2, EVX2, CADPS2, AKR1B1, NTRK2, ZEB2, ASIC2, MAF, OTX1, POLR2D, ESRRG, G0S2, WNT4, ZFHX3, ACTA1, ETS1, WNT6, SLIT1,
EYA2, MMP9, ZBTB16, DPYSL2, CELSR1, FBN2, GFRA1, DES, BDNF, DLX6, CPEB1, COMP, SCARF2, LHX9, PCDH7, FOXP2, DCN, ISL1, VSIG2, CRLF1, THY1, SP8, BARX1, CYP26A1, CPA4,
COL15A1, ADM, CADM1, SIM1, HNF1B, CXCR4, ANO1, COL6A1, SOX7, MEOX1, MRC2, LOX, LRATD1, HOXC11, ADAMTS1, UNCX, POU4F1, DKK2, DMRTA2, PCOLCE, HAND1
